Organism: Homo sapiens
Source: Harmonizome dataset GeneSigDB Published Gene Signatures
Set type: PubMedID
Association: gene-PubMedID associations by PubMedID of publication reporting gene signature
Measurement: association by data aggregation

Genes (115):
KLK10 ATOSB SELENOP USP14 MYO1D SERPINB2 GALNT4 SERPINB1 CLDN7 UGT1A1 LMO2 MAOA SDC2 DEFB1 VCAM1 MANBA TMPRSS2 KRT4 PGM2L1 PIGR TMSB10 KLK11 LBR TNFRSF9 RBM15
ZNF185 ANXA1 EPHA2 CEACAM6 ATIC APOD KNTC1 F3 SCNN1A ATP10B RGS16 ANXA2 SERPINB3 EED FKBP1B H1-2 ELF3 OCLN ZBTB14 NEIL1 TNFRSF21 CENPA AGR2 TACSTD2 PTPRZ1
MEIS3 EMP1 SIRT1 PER3 TSPAN1 KLK6 FUT3 GNG4 CD59 EREG GALE TGFA ANP32A GPD1L LMO7 TRNP1 TRIM16 METTL18 PIGF TBC1D4 PTK6 STATH LPCAT4 HES1 INPP4B
LILRB5 F2RL1 NT5C2 IL1RAP EPHB3 S100P HRH1 UPK1B SLK POGZ ARL4D HMGN4 PRSS3 KLF4 TGM1 CFB BBS2 BIRC3 IL1RN CYP24A1 SLPI TRIP4 CRABP2 NALF2 PSCA
MGLL MPHOSPH9 HS3ST1 CAST GALNT3 PPARD MUC1 DAPP1 PTPRU KRT7 TMPO DPYD GPX2 SLC1A1 RARB

Set: 15297395-SuppTable3
Study: PMID:15297395
Link: http://genesigdb.org/genesigdb/signaturedetail.jsp?signatureId=15297395-SuppTable3
